Disease: X-linked spondyloepimetaphyseal dysplasia
Species: Xenopus laevis
Database: Alliance of Genome Resources disease annotations
Description: A spondyloepimetaphyseal dysplasia that has material basis in hemizygous mutation in BGN on chromosome Xq28.
Identifier: DOID:0112150
Synonyms: SEMDX; SEMD, X-Linked
Parent terms: is a X-linked recessive disease; is a spondyloepimetaphyseal dysplasia
Evidence codes: IEA electronic annotation

Associated genes (2):
- bgn.L (biglycan L homeolog): implicated via orthology, IEA based on BGN (Hsa)
- bgn.S (biglycan S homeolog): implicated via orthology, IEA based on BGN (Hsa)
